Relations of Homo sapiens FGF13 in MSigDB transcription factor motif sets, through Pathway Commons

FGF13 has its expression controlled by ALX1; AR; ATF2; ATP12A; CEBPA; CUX1; E2F1; FOXA1; FOXA2; FOXF2; FOXJ1; FOXJ2; FOXO4; GATA1; HNF1A; JUN; MAF; MAZ; MECOM; MEF2A; MEIS1; MIF; MYB; MYOD1; NR3C1.
FGF13 has its expression controlled by PBX1; POU1F1; POU2F1; POU3F2; POU6F1; REPIN1; SPZ1; STAT5A; STAT6; TAL1; TCF3; TCF4; TEAD1; TFAP4; TRAF4; ZBTB14; ZEB1; ZIC2.